# positive regulation of phospholipid efflux (GO:1902995)

Organism: Homo sapiens
Source: miEAA, GO Annotations indirect mature

microRNAs (30):
hsa-miR-4294, hsa-miR-135b-5p, hsa-miR-3179, hsa-miR-199a-3p, hsa-miR-1908-5p, hsa-miR-1305, hsa-miR-431-5p, hsa-miR-3158-5p, hsa-miR-4309, hsa-miR-335-5p, hsa-miR-92a-3p, hsa-miR-135a-5p, hsa-miR-199a-5p, hsa-miR-181d-3p, hsa-miR-4747-5p, hsa-miR-3663-3p, hsa-miR-4740-3p, hsa-miR-6722-5p, hsa-miR-3198, hsa-miR-924, hsa-miR-409-5p, hsa-miR-6869-5p, hsa-miR-627-3p, hsa-miR-92b-3p, hsa-miR-3202,
hsa-miR-20a-5p, hsa-miR-1289, hsa-miR-558, hsa-miR-5196-5p, hsa-miR-3135b
